# cell wall biogenesis

Organism: Candida tropicalis MYA-3404
Source: Gene Ontology annotations
Aspect: biological process
Evidence codes: IEA electronic annotation

A cellular process that results in the biosynthesis of constituent macromolecules, assembly, and arrangement of constituent parts of a cell wall. Includes biosynthesis of constituent macromolecules, such as proteins and polysaccharides, and those macromolecular modifications that are involved in synthesis or assembly of the cellular component. A cell wall is the rigid or semi-rigid envelope lying outside the cell membrane of plant, fungal and most prokaryotic cells, maintaining their shape and protecting them from osmotic lysis.

Genes annotated directly: acts upstream of or within, IEA (7):
CAS5, CTRG_05775, KRE9, SFP1, SMI1, SMI1B, SUR7

Further genes annotated to more specific terms (76):
- MNN23 (Mnn23p)
- CTRG_04668 (uncharacterized protein)
- POP2 (CCR4-NOT core DEDD family RNase subunit)
- MDM10 (Mdm10p)
- GPA2 (guanine nucleotide-binding protein subunit alpha)
- TPK2 (cAMP-dependent protein kinase catalytic subunit)
- OCH1 (Och1p)
- UBI4 (ubiquitin)
- HHT21 (Hht21p)
- MNN4-4 (Mnn4-4p)
- PIR1 (beta-1,3-glucan linked protein)
- CTRG_04850 (ERMES complex subunit)
- CTRG_05630 (beta-mannosyltransferase)
- GAL102 (Gal102p)
- MNT3 (Mnt3p)
- TPK1 (cAMP-dependent protein kinase catalytic subunit TPK1)
- XOG1 (glucan 1,3-beta-glucosidase)
- MNS1 (mannosyl-oligosaccharide 1,2-alpha-mannosidase)
- SOK1 (Sok1p)
- CTRG_01208 (uncharacterized protein)
- ZCF31 (Zcf31p)
- MNN2 (Mnn2p)
- PGA59 (Pga59p)
- MNN21 (alpha-1,2-mannosyltransferase MNN2)
- CTRG_03152 (CCR4-Not complex 3'-5'-exoribonuclease subunit Ccr4)
- ANP1 (Anp1p)
- HOS1 (histone deacetylase)
- CWH41 (Cwh41p)
- KTR2 (mannosyltransferase)
- MNN4 (Mnn4p)
- GDA1 (guanosine diphosphatase)
- CTRG_01210 (uncharacterized protein)
- CTRG_03808 (uncharacterized protein)
- HXK1 (hexokinase 1)
- ENG1 (endo-1,3(4)-beta-glucanase)
- ROT2 (glucan 1,3-alpha-glucosidase ROT2)
- DPM1 (dolichyl-phosphate beta-D-mannosyltransferase)
- GOA1 (Goa1p)
- MNN11 (alpha-1,6-mannosyltransferase)
- KRE6 (beta-glucan synthesis-associated protein)
- MNN10 (alpha-1,6-mannosyltransferase)
- CTRG_04349 (uncharacterized protein)
- SAC1 (phosphatidylinositol-3-phosphatase)
- CDA2 (chitin deacetylase)
- DPM3 (Dpm3p)
- GCN5 (histone acetyltransferase)
- CAG1 (guanine nucleotide-binding protein subunit alpha)
- DFG5 (putative mannan endo-1,6-alpha-mannosidase)
- CTRG_05122 (uncharacterized protein)
- MNN24 (Mnn24p)
- KRE5 (Kre5p)
- BIG1 (Big1p)
- DCW1 (putative mannan endo-1,6-alpha-mannosidase)
- KTR4 (putative mannosyltransferase)
- CHK1 (Chk1p)
- CWH8 (Cwh8p)
- OPY2 (Opy2p)
- CEK1 (mitogen-activated serine/threonine-protein kinase)
- HHF1 (histone)
- ZCF21 (Zcf21p)
- CTRG_04127 (uncharacterized protein)
- MDM34 (ERMES complex subunit)
- SSU81 (osmosensor)
- BMT3 (Bmt3p)
- SLA1 (cytoskeletal protein-binding protein)
- MNN22 (Mnn22p)
- SMP3 (glycosylphosphatidylinositol-alpha 1,2 mannosyltransferase)
- CTRG_04738 (uncharacterized protein)
- CTRG_03754 (uncharacterized protein)
- MNN26 (Mnn26p)
- BEM2 (Bem2p)
- CTRG_00085 (ERMES complex subunit)
- GAL10 (bifunctional UDP-glucose 4-epimerase/aldose 1-epimerase)
- DPM2 (Dpm2p)
- PEP12 (SNAP receptor)
- MNN9 (mannosyltransferase complex subunit)

Identifier: GO:0042546
Parent terms: is a cellular component biogenesis; is a cell wall organization or biogenesis
Child terms with annotated genes: fungal-type cell wall biogenesis (63); cell wall macromolecule biosynthetic process (29); cell wall assembly (8)
